# renal water transport

Organism: Rattus norvegicus
Source: Gene Ontology annotations
Aspect: biological process
Evidence codes: IBA biological aspect of ancestor; ISO sequence orthology; ISS sequence or structural similarity

The directed movement of water (H2O) by the renal system.

Genes annotated directly (3):
- Aqp6 (aquaporin 6): involved in, ISS; ISO
- Aqp2 (aquaporin 2): acts upstream of or within, ISO
- Aqp1 (aquaporin 1): involved in, ISS; IBA; ISO

Further genes annotated to more specific terms (9):
- Aqp3 (aquaporin 3 (Gill blood group))
- Aqp4 (aquaporin 4)
- Aqp7 (aquaporin 7)
- Avp (arginine vasopressin)
- Avpr2 (arginine vasopressin receptor 2)
- Ctns (cystinosin, lysosomal cystine transporter)
- Has2 (hyaluronan synthase 2)
- Hyal2 (hyaluronidase 2)
- Sctr (secretin receptor)

Identifier: GO:0003097
Parent terms: is a renal system process; is a water transport; part of renal water homeostasis
Child terms with annotated genes: renal water absorption (10)
